GO term: methylglyoxal metabolic process
Species: Danio rerio
Database: Gene Ontology annotations
Description: The chemical reactions and pathways involving methylglyoxal, CH3-CO-CHO, the aldehyde of pyruvic acid.
Identifier: GO:0009438
Synonyms: methylglyoxal metabolism
Parent terms: is a aldehyde metabolic process; is a ketone metabolic process
Child terms with annotated genes: methylglyoxal biosynthetic process (2); methylglyoxal catabolic process (4)
Aspect: biological process
Evidence codes: ISS sequence or structural similarity

Shown not to apply (1):
- park7 (parkinson protein 7)

Further genes annotated to more specific terms (6):
gatd1, hagh, park7, pnkd, tpi1a, tpi1b
